# piccolo-bassoon transport vesicle

Organism: Mus musculus
Source: Gene Ontology annotations
Aspect: cellular component
Evidence codes: ISO sequence orthology

A cytoplasmic dense-core vesicle that transports a range of proteins including piccolo, bassoon, N-cadherin and syntaxin. The transported proteins may be associated with the external side of the vesicle, rather than being contained within the vesicle, therefore forming an aggregate of vesicle and proteins. Piccolo-bassoon transport vesicles (or PTVs) range in size from approximately 80 nm in diameter for dense core vesicles to 130 nm by 220 nm in area for aggregates. They are packaged via the trans-Golgi network before being transported through the axon.

Genes annotated directly (2):
- Bsn (bassoon): located in, ISO
- Dync1i1 (dynein cytoplasmic 1 intermediate chain 1): located in, ISO

Identifier: GO:1990257
Parent terms: is a transport vesicle
